Organism: Homo sapiens
Source: Alliance of Genome Resources disease annotations
Evidence codes: IAGP association of genotype and phenotype

Associated genes (1):
- LOXHD1 (lipoxygenase homology PLAT domains 1): implicated, IAGP

Disease: autosomal recessive nonsyndromic deafness 77
An autosomal recessive nonsyndromic deafness that is characterized by postlingual onset with moderate to profound, progressive hearing loss and has material basis in mutation in the LOXHD1 gene on chromosome 18q21.
Identifier: DOID:0110525
Synonyms: autosomal recessive deafness 77; autosomal recessive deafness type 77; AUTOSOMAL RECESSIVE NONSYNDROMIC HEARING LOSS 77; DFNB77
Parent terms: is a autosomal recessive nonsyndromic deafness
